GO term: lymphocyte differentiation
Species: Macaca mulatta
Database: Gene Ontology annotations
Description: The process in which a relatively unspecialized precursor cell acquires specialized features of a lymphocyte. A lymphocyte is a leukocyte commonly found in the blood and lymph that has the characteristics of a large nucleus, a neutral staining cytoplasm, and prominent heterochromatin.
Identifier: GO:0030098
Synonyms: lymphocyte cell differentiation; lymphocytic blood cell differentiation
Parent terms: is a lymphocyte activation; is a mononuclear cell differentiation
Child terms with annotated genes: natural killer cell differentiation (7); B cell differentiation (53); T cell differentiation (85)
Aspect: biological process
Evidence codes: IBA biological aspect of ancestor; IEA electronic annotation

Genes annotated directly (4):
- IKZF1 (IKAROS family zinc finger 1): involved in, IEA
- IL2RG (interleukin 2 receptor subunit gamma): involved in, IBA
- LY6D (lymphocyte antigen 6 family member D): involved in, IBA; IEA
- RELB (RELB proto-oncogene, NF-kB subunit): involved in, IEA

Further genes annotated to more specific terms (129):
IRF4, NFIL3, ADAM10, FOXP3, TBX21, LCK, SMC4, ZBTB7B, KLRC1, TNFSF8, EOMES, MFNG, DOCK10, IRF2BP2, LMBR1L, TOP2B, PLCG2, SLAMF6, PTPRC, CD3E, ADAM17, SMC2, CD28, KIT, BATF,
ATF2, RHOA, FLT3LG, LFNG, LEP, FNIP1, USP44, ZFP36L2, GLI3, CCR7, MYB, AIRE, TRAF3IP2, YY1, RHOH, NXPE3, SEMA4A, ATP11C, TMEM98, MEN1, BTNL8, ICOS, A0A1D5QFT2, SHH, MTOR,
ICOSLG, TNFSF13B, EZH2, FLT3, TAOK3, ST3GAL1, CHD7, RAG1, LOC106996466, SOX13, DCAF1, PHF14, KMT2A, CD79B, CEBPG, STAT4, LEPR, AXL, ANXA1, PRR7, ASCL2, RAG2, JAG2, PTCRA, PIK3R1,
NHEJ1, FADD, PBX1, ZFP36L1, MR1, ATM, SLC39A7, CR2, PTK2B, SOX4, DLL1, IKZF3, ITK, TGFB1, IL10, TOX, IL40, CD79A, RSAD2, GATA3, CDH17, CD8A, LRRC8A, POU2AF1, TPD52,
TBK1, MS4A1, RIPK3, IL21, SPI1, IL12B, GPS2, CD4, ENTPD7, IRF8, NOTCH2, GPR183, DNAJB9, ZBTB7A, ZAP70, RABL3, PDP2, CD3D, SPN, ZBTB46, IL6, RORA, CD3G, KAT7, ADGRG3,
DLL4, LOC719262, THEMIS, FOXN1
